# PMC6547541-13059 2019 1713 MOESM2 ESM.xlsx-Deg DN-Unnamed 30

Organism: Homo sapiens
Source: Enrichr library Rummagene signatures
Set type: gene sets mined from supplementary tables of open-access papers
Resource: https://rummagene.com/

Labelled down (21):
- PSMD3 (proteasome 26S subunit, non-ATPase 3)
- NOS1 (nitric oxide synthase 1)
- RBPJ (recombination signal binding protein for immunoglobulin kappa J region)
- KLF6 (KLF transcription factor 6)
- TARBP2 (TARBP2 subunit of RISC loading complex)
- MYBBP1A (MYB binding protein 1a)
- RPS2 (ribosomal protein S2)
- PLA2G1B (phospholipase A2 group IB)
- SMARCD2 (SWI/SNF related BAF chromatin remodeling complex subunit D2)
- RAF1 (Raf-1 proto-oncogene, serine/threonine kinase)
- JUN (Jun proto-oncogene, AP-1 transcription factor subunit)
- NFKBIB (NFKB inhibitor beta)
- PPRC1 (PPARG related coactivator 1)
- SHC1 (SHC adaptor protein 1)
- SETD7 (SET domain containing 7, histone lysine methyltransferase)
- SIRT6 (sirtuin 6)
- SLC9A1 (solute carrier family 9 member A1)
- ZFHX3 (zinc finger homeobox 3)
- TRIB1 (tribbles pseudokinase 1)
- ZBTB16 (zinc finger and BTB domain containing 16)
- SALL2 (spalt like transcription factor 2)

Study: PMC6547541
